Organism: Homo sapiens
Source: Harmonizome
Sets of genes/proteins extracted from pathway figures in research publications using optical character recognition, updated for 2024

## PMC2679172__F1
Crosstalk at the initial encounter: Interplay between host defense and ameba survival strategies (Pathway Figure Optical Character Recognition, )
Genes: C2, CP, GAL, TLR2

## PMC2613883__F1
Simplified schematic drawing of the TGF-Beta-Smad pathway (Pathway Figure Optical Character Recognition, )
Genes: SMAD3, SMAD4, SMAD7

## PMC10931690__F9
Diagram depicting the mechanism of neuroprotective effect of siponimod/BAF312 (Pathway Figure Optical Character Recognition, )
Genes: CCL20, CXCL10, CXCL5, FGF23, TBX22, TNFRSF4

## PMC10669584__F1
APE1/Ref-1 role in inflammatory bowel disease and the potential of redox signaling inhibition (Pathway Figure Optical Character Recognition, )
Genes: STAT3, TF, TLR4

## PMC10837142__F5
Terpenoid biosynthesis pathway in T (Pathway Figure Optical Character Recognition, )
Genes: FDFT1, GGPS1, MVD, SQLE

## PMC10670368__F2
SHP2 is critical in regulating RAS/ERK, PI3K/Akt, and JAK/STAT signaling pathways in cancer cells (Pathway Figure Optical Character Recognition, )
Genes: CSK, GRB2, KRAS, MTOR, SRC

## PMC11034608__F7
p38 MAPK inhibitor SB202190 suppresses ferroptosis in the glutamate-induced retinal excitotoxicity glaucoma model (Pathway Figure Optical Character Recognition, )
Genes: FTL, GPX4, SAT1, SLC7A11

## PMC10384366__F1
Natural Products Regulation of Molecular Signaling Pathway in Dermal Papilla Stem Cells (Pathway Figure Optical Character Recognition, )
Genes: CTNNB1, GSK3B, GSR, SMO, SUFU

## PMC1088000__F4
In Silico Analysis of the L (Pathway Figure Optical Character Recognition, )
Genes: ACY1, C7, F5

## PMC10967338__F2
EGFR wild type and EGFRvIII mutated comparison (Pathway Figure Optical Character Recognition, )
Genes: BTC, EGF, EGFR, TGFA

## PMC3017463__F4
Schematic illustartion of microglial (A) and astrocytic (B) events taking place in the spinal cord in neuropathic pain (Pathway Figure Optical Character Recognition, )
Genes: BDNF, CCL2, CX3CL1

## PMC2684527__F2
Stochasticity in Protein Levels Drives Colinearity of Gene Order in Metabolic Operons of Escherichia coli (Pathway Figure Optical Character Recognition, )
Genes: MB, MT1M, MT3, MT4

## PMC10902513__F2
TGFB/Smad signaling pathway involved in radiation skin fibrosis (Pathway Figure Optical Character Recognition, )
Genes: SMAD4, SMAD7, SMURF2

## PMC10135105__F3
Activation of NRF2 signaling pathway by 4-HNE (Pathway Figure Optical Character Recognition, )
Genes: CUL3, KEAP1, MAF

## PMC10985261__F12
The VDR-mTOR Signaling Pathway in DKD Development (Pathway Figure Optical Character Recognition, )
Genes: DDIT4, MTOR, VDR

## PMC10536258__F3
Brain pericyte biology: from physiopathological mechanisms to potential therapeutic applications in ischemic stroke (Pathway Figure Optical Character Recognition, )
Genes: CXCL1, IL19, VEGFA

## PMC10530962__F2
Progress in Regenerative Medicine: Exploring Autologous Platelet Concentrates and Their Clinical Applications (Pathway Figure Optical Character Recognition, )
Genes: SMAD2, SMAD3, SMAD4

## PMC3133259__F1
The CoA biosynthetic pathway (Pathway Figure Optical Character Recognition, )
Genes: PPAT, PPCDC, PPCS

## PMC2193492__F1
Pathways initiating transcription from pIV of the CIITA gene (Pathway Figure Optical Character Recognition, )
Genes: CIITA, STAT1, USF1

## PMC10886574__F2
The SIRT1–c-Myc axis in the control of stem cells (Pathway Figure Optical Character Recognition, )
Genes: MAT2A, MAX, SIRT1, SMPDL3B, TERT, USP22

## PMC10912430__F5
Signaling pathways that may be triggered by cellular ferroptosis during intestinal I/R (Pathway Figure Optical Character Recognition, )
Genes: ACSL4, GPX4, MAOB, SLC7A11, TERT, TRPV1

## PMC2817017__F2
RAS-RAF-MEK-ERK signaling pathway (Pathway Figure Optical Character Recognition, )
Genes: GAB2, GRB2, PTPN2

## PMC10609794__F2
The PRG4-CD44 axis in mitigating the pro-inflammatory and pro-fibrotic signaling pathways in DJDs (Pathway Figure Optical Character Recognition, )
Genes: CD44, NLRP3, SMAD2, SMAD3, SMAD4, TF

## PMC3148026__F2
Pathway alterations involved in the development of low-grade serous carcinoma (Pathway Figure Optical Character Recognition, )
Genes: BRAF, CCND1, KRAS, MTOR

## PMC1168613__F1
Comparison of the D (Pathway Figure Optical Character Recognition, )
Genes: FADD, MYD88, REL

## PMC125938__F8
An essential role for Prox1 in the induction of the lymphatic endothelial cell phenotype (Pathway Figure Optical Character Recognition, )
Genes: CD34, LYVE1, PROX1

## PMC2988877__F3
The DNA Damage Response: Making it safe to play with knives (Pathway Figure Optical Character Recognition, )
Genes: ATR, BLM, EXO1, PCNA

## PMC10451380__F1
Scheme of the NRF2 signaling pathway (Pathway Figure Optical Character Recognition, )
Genes: CUL1, CUL3, KEAP1, MAF, RBX1, SFN

## PMC10244678__F9
Bacteroides dorei BDX-01 alleviates DSS-induced experimental colitis in mice by regulating intestinal bile salt hydrolase activity and the FXR-NLRP3 signaling pathway (Pathway Figure Optical Character Recognition, )
Genes: FGF19, NLRP3, WAPL

## PMC10419152__F2
Mammalian MAPK pathways by effector proteins: This figure depicts the various components of MAPK pathways targeted by the bacterial effector proteins (Pathway Figure Optical Character Recognition, )
Genes: CDC42, RAC1, RHO, TRAF6


Collection: PFOCR Pathway Figure Associations 2024
